Organism: Mus musculus
Source: miEAA, GO Annotations indirect mature

microRNAs (9):
- mmu-miR-139-5p
- mmu-miR-466p-3p
- mmu-miR-466c-3p
- mmu-miR-496a-3p
- mmu-miR-5098
- mmu-miR-582-5p
- mmu-miR-466b-3p
- mmu-miR-26a-5p
- mmu-miR-1199-5p

microRNA set: proteasome localization (GO:0031144)
